Organism: Homo sapiens
Source: miEAA, miRTarBase mature

microRNAs (1):
hsa-miR-335-5p

microRNA set: EDEM2
